Organism: Homo sapiens
Source: Probes & Drugs

Targets (11):
- HDAC1 (histone deacetylase 1): biochemical pActivity 4.92
- HDAC10 (histone deacetylase 10): biochemical pActivity 5.17
- HDAC11 (histone deacetylase 11): biochemical pActivity 5.17
- HDAC2 (histone deacetylase 2): biochemical pActivity 5.05
- HDAC3 (histone deacetylase 3): biochemical pActivity 4.64
- HDAC4 (histone deacetylase 4): biochemical pActivity 5.17
- HDAC5 (histone deacetylase 5): biochemical pActivity 5.17
- HDAC6 (histone deacetylase 6): biochemical pActivity 7.44
- HDAC7 (histone deacetylase 7): biochemical pActivity 4.89
- HDAC8 (histone deacetylase 8): biochemical pActivity 6.92
- HDAC9 (histone deacetylase 9): biochemical pActivity 5.17

Compound: BRD73954
